Organism: Schizosaccharomyces pombe
Source: Gene Ontology annotations
Aspect: biological process
Evidence codes: IBA biological aspect of ancestor; IEA electronic annotation; ISO sequence orthology

Genes annotated directly (4):
- emi5 (succinate dehydrogenase subunit Emi5): involved in, ISO
- sdh6 (succinate dehydrogenase assembly factor 1): involved in, IEA; IBA
- sdh7 (ACN9 family protein): involved in, IEA; ISO; IBA
- sdh8 (protein Sdh8): involved in, IBA

GO term: mitochondrial respiratory chain complex II assembly
The aggregation, arrangement and bonding together of a set of components to form respiratory chain complex II, in the mitochondrial inner membrane.
Identifier: GO:0034553
Parent terms: is a mitochondrial respiratory chain complex assembly; is a respiratory chain complex II assembly
